Organism: Homo sapiens
Source: miEAA, MNDR precursor

microRNAs (525):
hsa-mir-517a, hsa-mir-30b, hsa-mir-1302-2, hsa-mir-193b, hsa-mir-365a, hsa-mir-96, hsa-mir-3186, hsa-mir-204, hsa-mir-514a-3, hsa-mir-103a-2, hsa-mir-181b-1, hsa-mir-675, hsa-mir-21, hsa-mir-1-1, hsa-mir-521-1, hsa-mir-1227, hsa-mir-9-2, hsa-mir-605, hsa-mir-378g, hsa-mir-1183, hsa-mir-212, hsa-mir-766, hsa-mir-503, hsa-mir-659, hsa-mir-152,
hsa-mir-320d-1, hsa-mir-181b-2, hsa-mir-1231, hsa-mir-518a-1, hsa-mir-301b, hsa-mir-154, hsa-let-7g, hsa-mir-572, hsa-mir-378f, hsa-mir-744, hsa-mir-718, hsa-mir-575, hsa-mir-1275, hsa-mir-942, hsa-mir-516a-1, hsa-let-7a-1, hsa-mir-513a-2, hsa-mir-203a, hsa-mir-193a, hsa-mir-3940, hsa-mir-301a, hsa-mir-103b-1, hsa-mir-143, hsa-mir-516b-1, hsa-mir-603,
hsa-mir-296, hsa-mir-30c-1, hsa-mir-200c, hsa-mir-30c-2, hsa-mir-7-1, hsa-mir-520c, hsa-mir-633, hsa-mir-452, hsa-mir-331, hsa-mir-1-2, hsa-mir-326, hsa-mir-15b, hsa-let-7f-2, hsa-mir-550a-3, hsa-mir-596, hsa-mir-103b-2, hsa-mir-298, hsa-mir-27b, hsa-mir-9-3, hsa-mir-31, hsa-mir-137, hsa-mir-378c, hsa-mir-1302-3, hsa-mir-101-2, hsa-mir-760,
hsa-let-7f-1, hsa-mir-30e, hsa-mir-513b, hsa-mir-224, hsa-mir-133a-1, hsa-mir-105-1, hsa-mir-376c, hsa-mir-489, hsa-mir-150, hsa-mir-550b-2, hsa-mir-646, hsa-mir-519d, hsa-mir-93, hsa-mir-550a-1, hsa-mir-325, hsa-mir-526b, hsa-mir-208a, hsa-mir-3196, hsa-mir-663a, hsa-mir-95, hsa-mir-519e, hsa-mir-449c, hsa-mir-525, hsa-mir-520g, hsa-mir-378e,
hsa-mir-17, hsa-mir-181a-2, hsa-mir-198, hsa-mir-302c, hsa-mir-1302-1, hsa-mir-371a, hsa-mir-19a, hsa-mir-758, hsa-mir-135b, hsa-mir-885, hsa-mir-595, hsa-mir-1293, hsa-mir-135a-2, hsa-mir-922, hsa-mir-133a-2, hsa-mir-520h, hsa-mir-330, hsa-mir-658, hsa-mir-501, hsa-mir-624, hsa-mir-513c, hsa-mir-218-2, hsa-mir-105-2, hsa-mir-526a-1, hsa-mir-320e,
hsa-mir-557, hsa-mir-200a, hsa-mir-214, hsa-mir-518c, hsa-mir-663b, hsa-mir-7-3, hsa-mir-320c-1, hsa-mir-1256, hsa-mir-504, hsa-mir-374a, hsa-mir-1273c, hsa-mir-451a, hsa-mir-15a, hsa-mir-125b-1, hsa-mir-1302-7, hsa-mir-144, hsa-mir-1322, hsa-mir-196b, hsa-mir-210, hsa-mir-29b-1, hsa-mir-1245b, hsa-mir-4257, hsa-let-7b, hsa-mir-34c, hsa-mir-1233-1,
hsa-let-7i, hsa-mir-548b, hsa-mir-1469, hsa-mir-124-1, hsa-mir-448, hsa-mir-1266, hsa-mir-516b-2, hsa-mir-598, hsa-mir-30a, hsa-mir-320d-2, hsa-mir-640, hsa-mir-498, hsa-mir-539, hsa-mir-136, hsa-mir-569, hsa-mir-1303, hsa-mir-520e, hsa-mir-1228, hsa-mir-181c, hsa-mir-211, hsa-mir-2110, hsa-mir-532, hsa-mir-642b, hsa-mir-647, hsa-mir-18a,
hsa-mir-509-3, hsa-mir-299, hsa-mir-147b, hsa-mir-320a, hsa-mir-135a-1, hsa-mir-1915, hsa-mir-99a, hsa-mir-206, hsa-mir-548a-2, hsa-mir-636, hsa-mir-27a, hsa-mir-519c, hsa-mir-1207, hsa-mir-514a-2, hsa-mir-933, hsa-mir-100, hsa-mir-520b, hsa-mir-497, hsa-mir-1271, hsa-mir-381, hsa-mir-7-2, hsa-mir-141, hsa-mir-1286, hsa-mir-183, hsa-mir-567,
hsa-mir-642a, hsa-mir-29a, hsa-mir-513a-1, hsa-mir-1296, hsa-mir-1827, hsa-mir-583, hsa-mir-362, hsa-mir-492, hsa-mir-218-1, hsa-mir-522, hsa-mir-190a, hsa-mir-26b, hsa-mir-223, hsa-mir-378d-1, hsa-mir-378b, hsa-mir-450a-2, hsa-mir-512-2, hsa-mir-92b, hsa-mir-500a, hsa-mir-518e, hsa-mir-340, hsa-mir-188, hsa-mir-449a, hsa-let-7c, hsa-mir-518b,
hsa-mir-548d-2, hsa-let-7a-3, hsa-mir-145, hsa-mir-149, hsa-mir-617, hsa-mir-1246, hsa-mir-2355, hsa-mir-518a-2, hsa-mir-944, hsa-mir-629, hsa-mir-660, hsa-mir-518f, hsa-mir-361, hsa-mir-494, hsa-mir-661, hsa-mir-514a-1, hsa-mir-1323, hsa-mir-320c-2, hsa-mir-329-1, hsa-mir-526a-2, hsa-mir-449b, hsa-mir-363, hsa-mir-378i, hsa-mir-424, hsa-mir-146b,
hsa-mir-767, hsa-mir-1297, hsa-mir-378a, hsa-let-7e, hsa-mir-431, hsa-mir-3179-2, hsa-mir-411, hsa-mir-542, hsa-mir-151b, hsa-mir-650, hsa-mir-564, hsa-mir-376a-1, hsa-mir-550b-1, hsa-mir-196a-1, hsa-mir-517c, hsa-mir-199b, hsa-mir-1258, hsa-mir-29b-2, hsa-mir-422a, hsa-mir-1909, hsa-mir-30d, hsa-mir-1179, hsa-mir-186, hsa-mir-614, hsa-mir-192,
hsa-mir-628, hsa-mir-708, hsa-mir-130b, hsa-mir-184, hsa-mir-1285-2, hsa-mir-138-1, hsa-mir-487b, hsa-mir-493, hsa-mir-181d, hsa-mir-25, hsa-mir-300, hsa-mir-524, hsa-mir-1305, hsa-mir-23a, hsa-mir-615, hsa-mir-1202, hsa-mir-129-1, hsa-mir-20b, hsa-mir-370, hsa-mir-3130-2, hsa-mir-1181, hsa-mir-544b, hsa-mir-125b-2, hsa-mir-205, hsa-mir-608,
hsa-mir-421, hsa-mir-140, hsa-mir-378d-2, hsa-mir-516a-2, hsa-mir-520f, hsa-mir-128-1, hsa-mir-99b, hsa-mir-34a, hsa-mir-148a, hsa-mir-92a-2, hsa-mir-367, hsa-mir-507, hsa-mir-1285-1, hsa-mir-9-1, hsa-mir-519b, hsa-mir-106a, hsa-mir-127, hsa-mir-197, hsa-mir-574, hsa-mir-20a, hsa-mir-324, hsa-mir-338, hsa-mir-153-1, hsa-mir-601, hsa-mir-26a-2,
hsa-mir-194-2, hsa-mir-433, hsa-mir-16-1, hsa-mir-376a-2, hsa-mir-577, hsa-mir-26a-1, hsa-mir-500b, hsa-mir-508, hsa-mir-146a, hsa-mir-621, hsa-mir-3130-1, hsa-mir-29c, hsa-mir-107, hsa-mir-521-2, hsa-mir-630, hsa-mir-222, hsa-mir-139, hsa-mir-365b, hsa-mir-190b, hsa-mir-194-1, hsa-mir-129-2, hsa-mir-202, hsa-mir-10b, hsa-mir-320b-1, hsa-mir-124-2,
hsa-mir-134, hsa-mir-1290, hsa-mir-337, hsa-mir-616, hsa-mir-429, hsa-mir-16-2, hsa-mir-1233-2, hsa-mir-221, hsa-mir-335, hsa-mir-1302-4, hsa-mir-33a, hsa-mir-602, hsa-mir-655, hsa-mir-374b, hsa-mir-509-2, hsa-mir-1471, hsa-mir-10a, hsa-mir-182, hsa-mir-571, hsa-mir-491, hsa-mir-610, hsa-mir-550a-2, hsa-mir-941-4, hsa-mir-409, hsa-mir-215,
hsa-mir-499a, hsa-mir-345, hsa-mir-499b, hsa-mir-2861, hsa-mir-3163, hsa-mir-208b, hsa-mir-1224, hsa-mir-638, hsa-mir-302b, hsa-mir-451b, hsa-let-7a-2, hsa-mir-1260a, hsa-mir-548a-1, hsa-mir-941-3, hsa-mir-487a, hsa-mir-548c, hsa-mir-657, hsa-mir-323a, hsa-mir-527, hsa-mir-495, hsa-mir-132, hsa-mir-671, hsa-mir-590, hsa-mir-384, hsa-mir-3151,
hsa-mir-217, hsa-mir-484, hsa-mir-148b, hsa-mir-18b, hsa-mir-648, hsa-mir-488, hsa-mir-506, hsa-mir-369, hsa-mir-181a-1, hsa-mir-23b, hsa-mir-520d, hsa-mir-454, hsa-mir-1249, hsa-mir-32, hsa-mir-423, hsa-mir-874, hsa-mir-196a-2, hsa-mir-450a-1, hsa-mir-1229, hsa-mir-523, hsa-mir-103a-1, hsa-mir-124-3, hsa-mir-199a-1, hsa-mir-376b, hsa-mir-302a,
hsa-mir-711, hsa-mir-328, hsa-mir-1302-5, hsa-mir-591, hsa-mir-320b-2, hsa-mir-133b, hsa-mir-652, hsa-mir-33b, hsa-mir-155, hsa-mir-191, hsa-mir-941-1, hsa-mir-551a, hsa-mir-126, hsa-mir-98, hsa-mir-4306, hsa-mir-28, hsa-mir-552, hsa-mir-3148, hsa-mir-637, hsa-mir-520a, hsa-mir-425, hsa-mir-216a, hsa-mir-593, hsa-mir-625, hsa-let-7d,
hsa-mir-34b, hsa-mir-1302-8, hsa-mir-187, hsa-mir-302f, hsa-mir-92a-1, hsa-mir-128-2, hsa-mir-142, hsa-mir-873, hsa-mir-1302-6, hsa-mir-147a, hsa-mir-151a, hsa-mir-200b, hsa-mir-377, hsa-mir-622, hsa-mir-373, hsa-mir-3179-3, hsa-mir-515-2, hsa-mir-106b, hsa-mir-432, hsa-mir-323b, hsa-mir-22, hsa-mir-490, hsa-mir-1234, hsa-mir-19b-2, hsa-mir-410,
hsa-mir-153-2, hsa-mir-548a-3, hsa-mir-548d-1, hsa-mir-339, hsa-mir-329-2, hsa-mir-544a, hsa-mir-125a, hsa-mir-570, hsa-mir-138-2, hsa-mir-302e, hsa-mir-510, hsa-mir-346, hsa-mir-1301, hsa-mir-378h, hsa-mir-455, hsa-mir-122, hsa-mir-3179-1, hsa-mir-505, hsa-mir-379, hsa-mir-599, hsa-mir-24-2, hsa-mir-297, hsa-mir-24-1, hsa-mir-101-1, hsa-mir-216b,
hsa-mir-502, hsa-mir-383, hsa-mir-1245a, hsa-mir-584, hsa-mir-515-1, hsa-mir-938, hsa-mir-632, hsa-mir-512-1, hsa-mir-450b, hsa-mir-1299, hsa-mir-519a-1, hsa-mir-612, hsa-mir-185, hsa-mir-765, hsa-mir-342, hsa-mir-485, hsa-mir-302d, hsa-mir-519a-2, hsa-mir-561, hsa-mir-592, hsa-mir-372, hsa-mir-668, hsa-mir-19b-1, hsa-mir-199a-2, hsa-mir-509-1

microRNA set: Adrenal cortex cancer
